Gene list: Depressed nasal ridge
Species: Homo sapiens
Database: Enrichr library DisGeNET
Set type: genes associated with a disease
Resource: https://www.disgenet.org

Genes (79):
- PKHD1 (PKHD1 ciliary IPT domain containing fibrocystin/polyductin)
- PHGDH (phosphoglycerate dehydrogenase)
- SMARCB1 (SWI/SNF related BAF chromatin remodeling complex subunit B1)
- CHRNG (cholinergic receptor nicotinic gamma subunit)
- CHRND (cholinergic receptor nicotinic delta subunit)
- PEX12 (peroxisomal biogenesis factor 12)
- TMEM231 (transmembrane protein 231)
- SOX11 (SRY-box transcription factor 11)
- ABCA12 (ATP binding cassette subfamily A member 12)
- NSD1 (nuclear receptor binding SET domain protein 1)
- PDE4D (phosphodiesterase 4D)
- GLI2 (GLI family zinc finger 2)
- PIGL (phosphatidylinositol glycan anchor biosynthesis class L)
- CC2D2A (coiled-coil and C2 domain containing 2A)
- SKIC3 (SKI3 subunit of superkiller complex)
- EDA (ectodysplasin A)
- SKI (SKI proto-oncogene)
- TCTN2 (tectonic family member 2)
- RPGRIP1 (RPGR interacting protein 1)
- B9D2 (B9 domain containing 2)
- RPS19 (ribosomal protein S19)
- PTPN11 (protein tyrosine phosphatase non-receptor type 11)
- TCTN3 (tectonic family member 3)
- ATRX (ATRX chromatin remodeler)
- APC2 (APC regulator of Wnt signaling pathway 2)
- SETD2 (SET domain containing 2, histone lysine methyltransferase)
- PAX3 (paired box 3)
- NALCN (sodium leak channel, non-selective)
- TMEM67 (transmembrane protein 67)
- SMARCE1 (SWI/SNF related BAF chromatin remodeling complex subunit E1)
- WDPCP (WD repeat containing planar cell polarity effector)
- LHX4 (LIM homeobox 4)
- HESX1 (HESX homeobox 1)
- FGF20 (fibroblast growth factor 20)
- B9D1 (B9 domain containing 1)
- ARID2 (AT-rich interaction domain 2)
- MKS1 (MKS transition zone complex subunit 1)
- LMBR1 (limb development membrane protein 1)
- ARID1B (AT-rich interaction domain 1B)
- ARID1A (AT-rich interaction domain 1A)
- PROP1 (PROP paired-like homeobox 1)
- MAN2B1 (mannosidase alpha class 2B member 1)
- HDAC6 (histone deacetylase 6)
- TMEM216 (transmembrane protein 216)
- PEPD (peptidase D)
- DZIP1L (DAZ interacting zinc finger protein 1 like)
- SOX9 (SRY-box transcription factor 9)
- MYH3 (myosin heavy chain 3)
- FAM20C (FAM20C golgi associated secretory pathway kinase)
- PRDM16 (PR/SET domain 16)
- PRKAR1A (protein kinase cAMP-dependent type I regulatory subunit alpha)
- EDA2R (ectodysplasin A2 receptor)
- CHRNA1 (cholinergic receptor nicotinic alpha 1 subunit)
- PSAT1 (phosphoserine aminotransferase 1)
- CSPP1 (centrosome and spindle pole associated protein 1)
- ALX4 (ALX homeobox 4)
- EFNB1 (ephrin B1)
- GABRD (gamma-aminobutyric acid type A receptor subunit delta)
- RERE (arginine-glutamic acid dipeptide repeats)
- SOX3 (SRY-box transcription factor 3)
- POU1F1 (POU class 1 homeobox 1)
- GLI3 (GLI family zinc finger 3)
- BMPER (BMP binding endothelial regulator)
- RET (ret proto-oncogene)
- HSPG2 (heparan sulfate proteoglycan 2)
- GREB1L (GREB1 like retinoic acid receptor coactivator)
- GLB1 (galactosidase beta 1)
- KCNAB2 (potassium voltage-gated channel subfamily A regulatory beta subunit 2)
- SMARCA4 (SWI/SNF related BAF chromatin remodeling complex subunit ATPase 4)
- TWIST2 (twist family bHLH transcription factor 2)
- CEP290 (centrosomal protein 290)
- TFAP2B (transcription factor AP-2 beta)
- RPGRIP1L (RPGRIP1 like)
- TMEM107 (transmembrane protein 107)
- OTX2 (orthodenticle homeobox 2)
- TBX1 (T-box transcription factor 1)
- ITGA8 (integrin subunit alpha 8)
- GMNN (geminin DNA replication inhibitor)
- COL11A2 (collagen type XI alpha 2 chain)
